short-rib thoracic dysplasia 9 with or without polydactyly
Drosophila melanogaster, Alliance of Genome Resources disease annotations

An asphyxiating thoracic dystrophy that has material basis in homozygous or compound heterozygous mutation in the IFT140 gene on chromosome 16p13.

Identifier: DOID:0110097
Synonyms: conorenal dysplasia; conorenal syndrome; Mainzer-Saldino chondrodysplasia; Mainzer-Saldino disease; Mainzer-Saldino syndrome; MZSDS
Parent terms: is a asphyxiating thoracic dystrophy; is a autosomal recessive disease; is a cerebellar ataxia; is a retinitis pigmentosa
Evidence codes: IEA electronic annotation

Associated genes (1):
- rempA (reduced mechanoreceptor potential A): implicated via orthology, IEA based on IFT140 (Hsa); IEA based on Ift140 (Mmu)
